folic acid metabolic process
Bos taurus, Gene Ontology annotations

The chemical reactions and pathways involving folic acid, pteroylglutamic acid. Folic acid is widely distributed as a member of the vitamin B complex and is essential for the synthesis of purine and pyrimidines.

Identifier: GO:0046655
Synonyms: folate metabolic process; folate metabolism; folic acid metabolism; vitamin B9 metabolic process; vitamin B9 metabolism; vitamin M metabolic process
Parent terms: is a folic acid-containing compound metabolic process; is a dicarboxylic acid metabolic process
Aspect: biological process
Evidence codes: IBA biological aspect of ancestor; IEA electronic annotation; ISS sequence or structural similarity

Genes annotated directly (2):
- DHFR (dihydrofolate reductase): involved in, IBA
- MTRR (5-methyltetrahydrofolate-homocysteine methyltransferase reductase): involved in, IEA; ISS
